response to yeast
Danio rerio, Gene Ontology annotations

Any process that results in a change in state or activity of a cell or an organism (in terms of movement, secretion, enzyme production, gene expression, etc.) as a result of a stimulus from a yeast species.

Identifier: GO:0001878
Parent terms: is a response to fungus
Aspect: biological process
Evidence codes: IDA direct assay

Genes annotated directly (15):
- atp6v0ca (ATPase H+ transporting V0 subunit ca): acts upstream of or within, IDA PMID:23947337
- ccny (cyclin Y): acts upstream of or within, IDA PMID:23947337
- cyb5r2 (cytochrome b5 reductase 2): acts upstream of or within, IDA PMID:23947337
- cyp51a1 (cytochrome P450 family 51 subfamily A member 1): acts upstream of or within, IDA PMID:23947337
- dgat1b (diacylglycerol O-acyltransferase 1b): acts upstream of or within, IDA PMID:23947337
- hip1 (huntingtin interacting protein 1): acts upstream of or within, IDA PMID:23947337
- kmo (kynurenine 3-monooxygenase): acts upstream of or within, IDA PMID:23947337
- mogat2 (monoacylglycerol O-acyltransferase 2): acts upstream of or within, IDA PMID:23947337
- nap1l1 (nucleosome assembly protein 1-like 1): acts upstream of or within, IDA PMID:23947337
- nsdhl (NAD(P) dependent 3-beta-hydroxysteroid dehydrogenase NSDHL): acts upstream of or within, IDA PMID:23947337
- orc1 (origin recognition complex, subunit 1): acts upstream of or within, IDA PMID:23947337
- pank1a (pantothenate kinase 1a): acts upstream of or within, IDA PMID:23947337
- slc15a2 (solute carrier family 15 member 2): acts upstream of or within, IDA PMID:23947337
- src (SRC proto-oncogene, non-receptor tyrosine kinase): acts upstream of or within, IDA PMID:23947337
- xpo1b (exportin 1 (CRM1 homolog, yeast) b): acts upstream of or within, IDA PMID:23947337
